Relations of Homo sapiens LCE1A in curated interaction databases, through Pathway Commons

LCE1A interacts with ADAMTSL4 (IntAct/BioGRID) [PMID 32296183]; AQP1 (IntAct/BioGRID) [PMID 32296183]; CCN3 (IntAct/BioGRID) [PMID 32296183]; CFP (IntAct/BioGRID) [PMID 32296183]; CHIC2 (IntAct/BioGRID) [PMID 32296183]; CYSRT1 (IntAct/BioGRID) [PMID 32296183]; EFEMP2 (IntAct/BioGRID) [PMID 32296183]; FBLN1 (IntAct/BioGRID) [PMID 32296183]; FUCA2 (IntAct/BioGRID) [PMID 32296183]; GRN (IntAct/BioGRID) [PMID 32296183]; HOXA1 (IntAct/BioGRID) [PMID 32296183]; KRTAP1-1 (IntAct/BioGRID) [PMID 32296183]; KRTAP1-3 (IntAct/BioGRID) [PMID 32296183]; KRTAP10-1 (BioGRID) [PMID 32296183]; KRTAP10-7 (IntAct/BioGRID) [PMID 32296183]; KRTAP10-8 (IntAct/BioGRID) [PMID 32296183]; KRTAP10-9 (IntAct/BioGRID) [PMID 32296183]; KRTAP11-1 (IntAct/BioGRID) [PMID 32296183]; KRTAP12-1 (IntAct/BioGRID) [PMID 32296183]; KRTAP12-2 (IntAct/BioGRID) [PMID 32296183]; KRTAP12-3 (IntAct/BioGRID) [PMID 32296183]; KRTAP12-4 (IntAct/BioGRID) [PMID 32296183]; KRTAP21-2 (IntAct/BioGRID) [PMID 32296183]; KRTAP3-2 (IntAct/BioGRID) [PMID 32296183]; KRTAP4-11 (IntAct/BioGRID) [PMID 32296183].
LCE1A interacts with KRTAP4-12 (IntAct/BioGRID) [PMID 32296183]; KRTAP4-2 (IntAct/BioGRID) [PMID 32296183]; KRTAP4-4 (IntAct/BioGRID) [PMID 32296183]; KRTAP4-5 (IntAct/BioGRID) [PMID 32296183]; KRTAP5-11 (IntAct/BioGRID) [PMID 32296183]; KRTAP5-2 (IntAct/BioGRID) [PMID 32296183]; KRTAP5-3 (IntAct/BioGRID) [PMID 32296183]; KRTAP5-6 (IntAct/BioGRID) [PMID 32296183]; KRTAP5-7 (IntAct/BioGRID) [PMID 32296183]; KRTAP5-9 (IntAct/BioGRID) [PMID 32296183]; KRTAP9-2 (IntAct/BioGRID) [PMID 32296183]; KRTAP9-3 (IntAct/BioGRID) [PMID 32296183]; KRTAP9-8 (IntAct/BioGRID) [PMID 32296183]; LCE1B (IntAct/BioGRID) [PMID 32296183]; LCE1C (IntAct/BioGRID) [PMID 32296183]; LCE1E (IntAct/BioGRID) [PMID 32296183]; LCE1F (IntAct/BioGRID) [PMID 32296183]; LCE2A (IntAct/BioGRID) [PMID 32296183]; LCE2B (IntAct/BioGRID) [PMID 32296183]; LCE2C (IntAct/BioGRID) [PMID 32296183]; LCE2D (IntAct/BioGRID) [PMID 32296183]; LCE4A (IntAct/BioGRID) [PMID 32296183]; LCE5A (IntAct/BioGRID) [PMID 32296183]; MDFI (IntAct/BioGRID) [PMID 32296183]; MESD (IntAct/BioGRID) [PMID 32296183].
LCE1A interacts with NBPF19 (BioGRID) [PMID 32296183]; NID2 (BioGRID) [PMID 32296183]; NOTCH2NLA (BioGRID) [PMID 32296183]; NOTCH2NLC (IntAct) [PMID 32296183]; PLA2G10 (IntAct/BioGRID) [PMID 32296183]; PLAC8 (BioGRID) [PMID 32296183]; PLSCR2 (IntAct/BioGRID) [PMID 32296183]; PLSCR4 (IntAct/BioGRID) [PMID 32296183]; RGS17 (IntAct/BioGRID) [PMID 32296183]; RGS20 (IntAct/BioGRID) [PMID 32296183]; SLC39A7 (IntAct/BioGRID) [PMID 32296183]; SMCP (IntAct/BioGRID) [PMID 32296183]; SPRY1 (IntAct/BioGRID) [PMID 32296183]; SPRY2 (BioGRID) [PMID 32296183]; SPRY3 (IntAct/BioGRID) [PMID 32296183]; TGFB1 (IntAct/BioGRID) [PMID 32296183]; TRIM42 (IntAct/BioGRID) [PMID 32296183]; TSPAN4 (IntAct/BioGRID) [PMID 32296183]; VWC2 (IntAct/BioGRID) [PMID 32296183]; VWC2L (IntAct/BioGRID) [PMID 32296183].